microRNA set: Orexin and neuropeptides FF and QRFP bind to their respective receptors
Species: Homo sapiens
Database: miEAA, miRPathDB Reactome mature

microRNAs (3):
- hsa-miR-3116
- hsa-miR-3176
- hsa-miR-3922-3p
